Organism: Xenopus tropicalis
Source: Alliance of Genome Resources disease annotations
Evidence codes: IEA electronic annotation

Associated genes (1):
- efhc1 (EF-hand domain (C-terminal) containing 1): implicated via orthology, IEA based on EFHC1 (Hsa)

Disease: juvenile absence epilepsy 1
A juvenile absence epilepsy that has material basis in heterozygous mutation in EFHC1 on 6p12.2.
Identifier: DOID:0111324
Synonyms: EJA1; JAE1
Parent terms: is a juvenile absence epilepsy
